# KSR2 (kinase suppressor of ras 2)

Organism: Homo sapiens
Source: KEA3, GTEx.coexp library
Content: genes co-expressed with the kinase across GTEx samples

Co-expressed genes (300):
ABCB9, ABCC8, ABHD14A, ACTL6B, ADD2, ADGRB3, ADGRL1, AFF2, AGAP3, AHI1, AMER3, AMPD2, AMPH, ANKRD34C-AS1, AP3B2, APBB1, ARFGAP1, ARFGEF3, ARHGAP36, ARHGAP44, ARK2C, ASIC3, ASIC4, ATCAY, ATP13A2,
ATP6V0A1, ATP6V0E2-AS1, ATP8A2, BAIAP3, BEGAIN, BEX1, BEX2, BEX5, BSCL2, BSN, C14orf132, C19orf81, C2orf15, CACNA1B, CACNG2, CADPS, CAMK2B, CAMK2N2, CAMTA2, CARMIL3, CCDC184, CDH18, CDK5R2, CELF3, CELF4,
CELSR3, CEP126, CHD5, CHGB, CHST8, CLASP2, CLSTN1, CLSTN3, CLVS1, CLVS2, COL11A2, COL22A1, CPT1C, CRHR1, CRMP1, CRTC1, CTBP1, CYFIP2, DCTN1, DENND6B, DGCR5, DLG4, DMRTC1B, DTX3, DZIP3,
EID2B, EIF4A2, EME2, EML6, FAM131A, FAM163A, FAM171A2, FBLL1, FBXO16, FBXO41, FBXO44, FRRS1L, GABRB3, GDAP1, GDAP1L1, GDI1, GH1, GNAS, GNB3, GNG4, GPR148, GPR158, GPR162, GPR173, GPR19,
GPR50-AS1, GPR61, GPRASP1, GPRASP2, GPRASP3, GPRIN1, GRIA2, GRIPAP1, HTATSF1, ICA1L, IGSF1, INA, INPP5F, INSM1, IQSEC3, JAKMIP2, JAKMIP3, JPH4, KCNQ2, KHDC1, KIAA0319, KIAA0513, KIF1A, KIF3A, KLC2,
KNDC1, L3MBTL1, LHFPL4, LHX3, LINC00632, LINC00665, LINC01201, LINC01567, LINC01586, LINC02693, LRP2BP, LRRC74BNL, LRRTM3, MADD, MAGED1, MAGEF1, MANEAL, MAP6, MAPK8IP2, MAPK8IP3, MAPRE3, MAPT, MAST1, MATCAP1, MELTF-AS1,
MIAT, MIR600HG, MIR7-3HG, MIR770, MORN4, MTMR7, MYO15A, MYT1L, NALF1, NAT14, NBEA, NDRG4, NECAP1, NEUROD4, NEXMIF, NISCH, NLRP1, NMNAT2, NNAT, NOL4, NPDC1, NSG1, NYAP1, P4HTM, PAXBP1-AS1,
PCDHA1, PCDHA2, PCLO, PCNX2, PCSK1N, PDZD7, PHC1, PHF21B, PI4KA, PLD3, PLEKHA6, PNMA8A, PODXL2, POMC, POU1F1, PPFIA3, PPIP5K1, PPM1H, PPP1R37, PPP1R3E, PRL, PROP1, PRR36, PRRT1, PRRT2,
PRRT3, PTPRN, PTPRN2, QSOX2, RAB26, RAB39B, RALGPS1, REC8, REEP2, RELL2, REPS1, RHBDD2, RHBDL1, RIC3, RIMBP2, RIPPLY2, RNFT2, RPS6KL1, RTBDN, RTL5, RTN1, RUNDC3A, SALL2, SCAMP5, SCG5,
SCN3A, SCN3B, SCN8A, SEMA4F, SEZ6L2, SGSM1, SGSM2, SH3GL2, SIX6, SLC12A5, SLC22A17, SLC25A14, SLC25A22, SLC2A11, SLC35F3, SLC4A8, SLC6A17, SLC7A14, SMIM18, SNAP25-AS1, SNAP91, SNCA-AS1, SPIRE2, SPTBN4, SRGAP3,
STOX2, STX1A, STXBP1, SV2A, SVOP, SYNGAP1, SYP, SYT13, SYT14, SYT3, SYT4, SYT5, SYT7, TCEAL2, TCEAL5, TCEAL6, TERF2IP, TMC2, TMEM130, TMEM179, TMEM198, TMEM25, TMEM59L, TMEM63C, TNK2,
TP53BP1, TPH2, TRIM46, TRO, TRPC3, TTBK1, TTC3, TUB, UNC13A, UNC5A, UNC79, UNC80, USP11, VAMP2, VPS53, VWA7, WDR17, XKR7, YPEL4, ZFR2, ZNF157, ZNF540, ZNF667, ZNF667-AS1, ZSCAN1
